Regulation of pyruvate dehydrogenase (PDH) complex
Homo sapiens, Harmonizome dataset Reactome Pathways 2014

Link: http://www.reactome.org/PathwayBrowser/#/R-HSA-204174
Set type: pathway

Genes (14):
PPARD, PDP2, DLAT, PDPR, PDHA1, PDK4, PDK2, PDK1, PDK3, RXRA, PDHB, DLD, PDHX, PDP1
